PMC4002480-pone.0095987.pdf-3-Up-regulated
Homo sapiens, Enrichr library Rummagene signatures

Study: PMC4002480
Set type: gene sets mined from supplementary tables of open-access papers
Resource: https://rummagene.com/

Labelled up (16):
APOA4, CHRND, CPN2, INSM1, KLK4, LCN2, LEFTY1, MB, MYCN, MYH6, OTOP2, PPP1R27, PSAPL1, TLX1, UNCX, WNT3A
